cone cell
Drosophila melanogaster, FlyBase phenotype annotations (phenotypic class, or the anatomical structure affected)

A cell type of the ommatidium. Each ommatidium contains four cone cells. The four cell bodies form a plate that is the floor of the pseudocone and the roof of the rhabdomere chamber. The surface facing the pseudocone is covered with small papillae that secrete lens materials. The lower surface, facing the photoreceptors, makes numerous hemi-desmosomes with the extracellular cap above the rhabdomeres. Each cone cell extends a thin process, the inter-retinular fiber, between the photoreceptors to the base of the ommatidium where it makes a foot. The four cone cell feet make a plug at the base of the rhabdomere chamber. Cone cells contain coarse ommochrome pigment granules.

Identifier: FBbt:00004193
Synonyms: Semper's cell
Parent terms: is a sensory organ cell; part of ommatidium
Child terms with annotated genes: posterior cone cell (1); anterior cone cell (1)

Genes whose perturbation gives this phenotype (88):
- emc (extra macrochaetae): emc<AP6> PMID:19118542
- Fas2 (Fasciclin 2): Fas2<EB112> (somatic clone) PMID:19141676
- Rbf (Retinoblastoma-family protein): Rbf<Δ14> (pupal stage, somatic clone) PMID:22193959
- ru (roughoid): ru<PLLb> PMID:10887159; ru<1> PMID:10887159
- rno (rhinoceros): rno<3> (pupal stage, somatic clone) PMID:19744473; rno<2> (ectopic, somatic clone) PMID:14704181
- sl (small wing): sl<1> PMID:9811587; sl<2> PMID:9811587
- cln (clown): cln<SF3-2> PMID:10747059
- svp (seven up): svp<1.sev> PMID:7867504; svp<2.sev> PMID:8557044; svp<2.sev> PMID:7789267; 1 more
- da (daughterless): da<10> (larval stage, somatic clone) PMID:39041866
- sev::tor: sev::tor<13D.hs.sev> PMID:8929534
- gfr (gang of four): gang-of-four<1> (somatic clone) PMID:20473027
- amos (absent MD neurons and olfactory sensilla): amos<Roi-1> PMID:15470418
- COX5A (Cytochrome c oxidase subunit 5A): COX5A<tend> (somatic clone) PMID:16326395
- E(rst)C41: E(rst)C41<C41> PMID:10978286
- cutlet (cutlet): cutlet<unspecified> PMID:11161570; cutlet<unspecified> (increased number) PMID:11161570
- B-H1 (BarH1): B-H1<sev.PH> PMID:9705222
- ttk (tramtrack): ttk<88.GMR.Tag:MYC> PMID:19406115; ttk<1e11> (P-stage, somatic clone) PMID:10224262; ttk<rM730> (somatic clone, third instar larval stage) PMID:20003234; 1 more
- Opa1 (Optic atrophy 1): Opa1<f02779> (somatic clone - Minute background) PMID:18193945
- wg (wingless): wg<l-17> (pupal stage, somatic clone) PMID:20140910; wg<l-15> (pupal stage, somatic clone) PMID:20140910; wg<l-15> (somatic clone, third instar larval stage) PMID:20140910
- alph (alphabet): alph<S-331> PMID:16600208
- pygo (pygopus): pygo<S123> (pupal stage, somatic clone) PMID:20140910; pygo<S123> (somatic clone, third instar larval stage) PMID:20140910
- Usp47 (Ubiquitin specific protease 47): Usp47<Δ1> (pupal stage) PMID:18160715
- Ras85D (Ras oncogene at 85D): Ras85D<V12.sev> PMID:8980233; Ras85D<V12.sev> PMID:9226438; Ras85D<N17.sev> PMID:9226438; 7 more
- Past1 (Putative Achaete Scute Target 1): Past1<110-1> (P-stage, increased number) PMID:28060904
- Vav (Vav guanine nucleotide exchange factor): Vav<G0147> (pupal stage, somatic clone, increased number) PMID:25813543; Vav<3> (pupal stage, somatic clone, increased number) PMID:25813543; Vav<ΔMQR> (pupal stage, increased number) PMID:25813543; 4 more
- w (white): w<1118> (adult stage) PMID:39489492
- gig (gigas): gig<109> PMID:7965385
- E(rst)B203: E(rst)B203<B203> PMID:10978286
- pie (pineapple eye): pie<EB3> PMID:14704172; pie<E1-16> (somatic clone) PMID:14704172
- sty (sprouty): sty<254> PMID:10226010; sty<Δ5> PMID:10226010; sty<G5> PMID:10226010; 3 more
- Rap1 (Rap1 GTPase): Rap1<rvB3> (somatic clone) PMID:22355117
- oc (ocelliless): oc<uvi> PMID:8575625
- ebi (ebi): ebi<E4> (somatic clone) PMID:12230979
- lz (lozenge): lz<r15> PMID:15829516; lz<L> PMID:27747375; lz<s> PMID:27747375; 1 more
- Gug (Grunge): Gug<35> (somatic clone, increased number) PMID:16445904
- ave (aveugle): ave<108V> (somatic clone) PMID:16600911
- ed (echinoid): ed<1X5>
- ec (echinus): ec<1> PMID:1821853
- Poxn (Pox neuro): Poxn<hs.sev> PMID:11546747
- aos (argos): aos<GMR.PS> PMID:10200472; aos<W11> PMID:1606617; aos<hs.PF> (heat sensitive) PMID:7925030
- Vang (Van Gogh): Vang<stbm-6> PMID:9463361
- Raf::tor: Raf::tor<12D.hs.sev> PMID:7859287
- Ret (Ret oncogene): Ret<MEN2B.GMR> PMID:15965261; Ret<MEN2A.GMR> (pupal stage, increased number) PMID:24676055
- E(rst)B50: E(rst)B50<B189> PMID:10978286; E(rst)B50<C214> PMID:10978286
- pyd (polychaetoid): pyd<J14> PMID:8843398
- Delta (delta): Delta<RF> (heat sensitive) PMID:7619731; Delta<6B> (heat sensitive) PMID:7619731; Delta<UAS.cHa> (increased number) PMID:19153610; 1 more
- gl (glass): gl<3> (P-stage) PMID:27105580; gl<60j> (P-stage) PMID:27105580
- rst (roughest): rst<6> (P-stage, somatic clone) PMID:33999996
- rl (rolled): rl<1> PMID:12835387
- p53 (p53): p53<GMR.Ex> (third instar larval stage) PMID:19960025; p53<GMR.Ex> (pupal stage) PMID:19960025
- lace (lace): lace<k05305> PMID:10490662; lace<2> PMID:10490662
- Tsc1 (Tsc1): Tsc1<L115R> (somatic clone) PMID:15454083; Tsc1<Q600X> (somatic clone) PMID:25210733
- sina (seven in absentia): sina<GMR.PN> PMID:9475739
- sv (shaven): sv<spa-pol> PMID:12690448; sv<spa-pol> PMID:9284046; sv<spa-pol> PMID:19406115; 3 more
- fw (furrowed): fw<U2> PMID:9006078
- Egfr::tor: Egfr::tor<t4021E.hs.sev> PMID:8929534
- cnk (connector enhancer of ksr): cnk<sag13L> PMID:10906455
- heca (headcase): heca<43> PMID:25210733
- DCTN1-p150 (Dynactin 1, p150 subunit): DCTN1-p150<Gl-1> PMID:9108366
- Usp5 (Ubiquitin specific protease 5): Usp5<9> (somatic clone - Minute background) PMID:24643212
- Raf (Raf oncogene): Raf<1> PMID:9226438
- Jra (Jun-related antigen): Jra<Asp.hs.sev> PMID:9334280; Jra<Asp.hs.sev> PMID:8521492
- nmo (nemo): nmo<P1> PMID:23428616
- S6kII (Ribosomal protein S6 kinase II): S6kII<D1> PMID:16763554
- spi (spitz): spi<s.sev> PMID:8929534
- BRWD3 (BRWD3): BRWD3<s5349> (somatic clone) PMID:25666827
- shg (shotgun): shg<R69> (somatic clone) PMID:15470418
- phyl (phyllopod): phyl<hs.2sev> (precursor) PMID:7859287; phyl<hs.sev> (precursor) PMID:7859287
- sdk (sidekick): sdk<P1> PMID:9310325
- Rab11 (Rab11): Rab11<mo> PMID:19473727
- ro (rough): ro<sev.PI> PMID:1974228; ro<hs.2sev> PMID:2004416; ro<sev.PII> PMID:1974228; 1 more
- hbs (hibris): hbs<EP> (pharate adult stage) PMID:19504462; hbs<66> (pharate adult stage) PMID:19504462; hbs<1> (pharate adult stage) PMID:19504462; 5 more
- msk (moleskin): msk<5> (somatic clone) PMID:17110483
- csw (corkscrew): csw::Src64B<hs.2sev> (precursor) PMID:8620840
- cno (canoe): cno<mis1> PMID:7698650; cno<3> PMID:9226438; cno<mis1> PMID:9226438; 1 more
- Crys (Crystallin): Crys<MI07191> (adult stage) PMID:39489492
- E(rst)D19: E(rst)D19<D19> PMID:10978286
- pnt (pointed): pnt<p2> (decreased number, larval stage) PMID:33253156
- N (Notch): N<spl-1> (third instar larval stage) PMID:20140910; N<nucl.sev> PMID:8913755; N<act.sev> PMID:8913755; 2 more
- LanA (Laminin A): LanA<160> PMID:8223265; LanA<81L> PMID:8223265; LanA<25> PMID:8223265; 1 more
- rg (rugose): rg<γ3> PMID:12072466; rg<γ10> PMID:12072466; rg<x3>; 1 more
- klar (klarsicht): klar<marb-CD4> PMID:18820482; klar<marb-BX3> PMID:10556085
- CadN (Cadherin-N): CadN<M19> (somatic clone) PMID:15470418
- sev (sevenless): sev<S11.Tag:MYC> PMID:12128212; sev<S11.Tag:MYC> PMID:8804311; sev<S11.Tag:MYC> PMID:10640704; 2 more
- aop (anterior open): aop<yan-1> (precursor) PMID:1505027; aop<ACT.sev> PMID:10655223; aop<ACT.GMR> PMID:10655223
- Parp1 (Poly-(ADP-ribose) polymerase 1): Parp1<GMR.PU> PMID:11744702
- dos (daughter of sevenless): dos<R31> PMID:12128212
- RasGAP1 (Ras GTPase activating protein 1): RasGAP1<mip-w+> PMID:1610563; RasGAP1<HSA.1> PMID:9256463; RasGAP1<HSA.2> PMID:9256463; 4 more
